microRNA set: ion binding (GO:0043167)
Species: Rattus norvegicus
Database: miEAA, GO Annotations indirect mature

microRNAs (4):
- rno-miR-1-3p
- rno-miR-27b-3p
- rno-miR-195-5p
- rno-miR-27a-3p
